Guanine Nucleotide Transmembrane Transport (GO:1903790)
Homo sapiens, Enrichr library GO Biological Process 2026

Set type: genes annotated to a Gene Ontology biological process
Resource: http://www.geneontology.org/

Genes (9):
- SLC17A9 (solute carrier family 17 member 9)
- LRRC8D (leucine rich repeat containing 8 VRAC subunit D)
- LRRC8C (leucine rich repeat containing 8 VRAC subunit C)
- LRRC8A (leucine rich repeat containing 8 VRAC subunit A)
- SHOC2 (SHOC2 leucine rich repeat scaffold protein)
- SLC46A2 (solute carrier family 46 member 2)
- LRRC8B (leucine rich repeat containing 8 VRAC subunit B)
- SLC19A1 (solute carrier family 19 member 1)
- LRRC8E (leucine rich repeat containing 8 VRAC subunit E)
